Organism: Homo sapiens
Source: Enrichr library ChEA 2022
Set type: target genes near binding peaks of a transcription factor in ChIP experiments
Resource: https://maayanlab.cloud/chea3/

Genes (1603):
CLCC1, CXCR5, OCIAD1, EDIL3, ATP8A1, CD2BP2, MCAT, AFF3, NKX6-3, DBNDD1, RUNX3, CLSTN1, SLC2A1, PARP16, GSTO2, SMUG1, TP53TG3, PIM1, NUDT22, MREG, NHP2, DPP7, ZNF564, RGS8, CLPTM1L,
LUC7L2, MMP15, BMF, MFRP, CCNB1, GPR152, LSR, BHLHA15, GAN, AUTS2, SPCS3, ICOSLG, NAGLU, MGRN1, PSMD9, PCCB, POLG, ARHGAP4, QSOX2, TRPV3, LAPTM5, WNT10A, FAM167A, FMNL1, FUT1,
NAPA, KLHDC7A, PRR7, MRPL36, CLRN3, RYR2, YARS2, TET3, HMGN4, CDK5RAP1, IL10, TRAF4, SNTB1, FAM107B, MUL1, ANXA6, STX1A, SIPA1, MC2R, SRP68, PAX5, HS6ST1, PEX10, IL10RA, LCK,
CYFIP2, SCNN1A, ARHGAP39, ZNF521, ICAM1, NOTUM, PEX5, VWC2, PHRF1, TATDN2, KIF19, KLHL26, SEC13, CD320, INPP5A, TM7SF3, SMG1, S100PBP, KLF15, VOPP1, GLRX5, CABP4, GALT, SCRN1, NBPF15,
CLEC11A, CDC42EP3, CHAC1, HSPBP1, UBE2G1, ISCU, MMD, ZMIZ2, ZNF716, RTP3, TRIB1, HTT, ALDH3B2, PDE4A, ZNF101, OTUD5, RAN, ORAI2, RBAK, CTDP1, DAGLB, CISD1, MRPL46, RABGGTA, SNAP29,
LILRB2, PPP1CC, DDX11, TMEM14B, AKR1A1, NOTCH1, DRD4, TEX19, TRIM47, TMEM160, ZFPM1, EIF3A, PGLS, SCNN1B, USP7, KLF2, PIK3CG, LEFTY2, ZHX2, LCOR, GTF2E2, TTBK1, BMP8B, RNF141, ASB13,
ELK3, GFI1B, XBP1, MDM2, EIF1B, HIRA, STXBP1, SPOCD1, PARP12, MAFA, CAPSL, REPIN1, MAP3K12, VPS13D, RPH3AL, DHDH, MND1, BEND6, SULT1A1, ZMIZ1, GON4L, CLIC4, TTC31, SMARCB1, LTBP3,
PITPNA, ZNF707, PACSIN1, S1PR1, RHPN1, CLEC4G, TNFRSF13B, LY86, MKLN1, NFE2L2, VPS13C, UBE2D3, AICDA, CMTM7, CTHRC1, DUSP5, PRDM2, MAMSTR, RRP7A, ALG1L2, RNF187, RPL11, NRTN, ACY3, RAB3A,
KLHL6, GADD45A, RAB35, TOP1, UGGT1, CXCR3, ZDHHC19, NUAK2, CPPED1, ZBTB7B, DMWD, DNAJC1, MRPS11, LRRC1, LYN, CREM, CUEDC1, ATL2, DVL1, CLK1, DERL1, BIN2, SIX5, KCNJ12, CHRDL2,
ECT2, LDLR, GCSH, TP53I13, MEF2D, LRRC32, RPIA, THBS3, PTMA, LACTB2, MCM9, IRAK1BP1, GAB1, ZNF750, MS4A12, PRM1, AKAP8L, GTSF1L, PWWP2A, HEATR5A, TAF4B, SLC12A7, CDK14, AFF1, SERF2,
RSPH3, ARID3B, BCAS4, MRPL48, BAIAP3, MTA3, OLA1, ACR, SCARB2, COX6A1, KATNB1, CLINT1, ZFP62, LPP, ALDH2, HDAC6, INF2, NAGK, S100A16, HTR2B, RGSL1, CD79B, A4GALT, HERC1, FLI1,
OXER1, USP2, COMP, UMODL1, SLC38A10, TEF, NIPAL4, CDS2, HYOU1, BAK1, DNM1L, MYO1F, CDH17, SMARCA4, DYM, LMNB2, APBB1IP, CLDN9, MRPL4, BCL3, CBFA2T2, SFXN4, PAK4, PTPN18, CPEB4,
SERPINF1, KDM3A, IGF2R, SREBF1, HECA, HMGN2, TXLNB, FAM167B, CAPN10, PRKCD, ACAD9, SYTL1, SNUPN, CCDC78, LRRC20, LEMD3, TMEM106A, ADM, TANK, MYB, SBF1, FGFRL1, RFK, ADPRHL1, N4BP2,
LNPEP, ZNF215, TMEM141, SLC35E1, LIMK2, CCDC69, ITGAL, LAMC1, SEMA4A, SSX2IP, AMZ2, CIMAP1B, PLIN3, SLC35E3, SSH2, UPK3A, LY6K, PUS1, SLC2A7, HSH2D, ZNF585B, TBC1D10B, N4BP3, ZBP1, DLK1,
TRPC4, TNFAIP8, TADA2A, RELL2, FMNL3, EMP3, SAA4, ELF2, ARL5C, PFKFB3, OR5AU1, UBR2, GRK6, KDM6B, ZMYM2, ZCCHC3, USP3, PFDN1, LRRFIP1, RASSF6, SLC48A1, GRM4, NAPG, MYL12A, GSS,
ARHGEF18, ZMYND8, ABCB10, RANBP3, KHDRBS1, LRRC37A3, CHMP4B, HIPK1, FAM3B, PCGF5, MAN2B2, HEMGN, DDX54, ENO1, NFATC3, CD1D, IFI6, THRSP, CNR1, MYBL1, BPTF, CYP46A1, SAMD4B, HES1, RAP1GAP2,
LRIG1, C2CD4A, FRG2C, PTAFR, ZDHHC9, RBM38, GLI1, AKNA, ST6GALNAC4, PLXNC1, BAG5, CREB3L2, HDAC7, SEMG2, ZBED6, CCDC106, COL8A1, PRDM1, DGCR2, NCK1, CCDC8, PRDX1, ARL2, SRP9, TPCN2,
WDR81, PCBP2, CAPN13, DLX2, PTTG2, TSLIG3A, SPRED2, ORAI3, RARA, DGCR6L, PDE4DIP, SULF2, TSEN15, GINS3, CCDC50, FRMD8, COL13A1, SDCCAG8, CPXM1, LAMA5, SPO11, RASAL1, UCP3, PLA2G15, APOL2,
MGAT3, CDC42BPG, JUND, POLL, SCML2, PARD3, XKR5, TMEM217, CNOT6L, ZNF860, HELT, SERTAD2, OMA1, CSAD, STARD5, R3HCC1, LOXHD1, NRARP, MAMDC2, TMEM154, PGD, COL23A1, SLURP1, OSGIN2, NTN3,
DENND4B, UHRF2, PRDM15, MTMR12, ANXA11, KDM1B, NUP205, ORAI1, ANAPC7, EML4, AP1B1, MASP2, DUSP2, GNPAT, ICMT, RSPH1, ZNF296, MGAT1, DSE, SYPL1, GSTP1, NUMBL, PHF19, TERF1, KLF13,
PIGX, AZIN1, PRSS8, AURKAIP1, BLNK, MAP3K6, TNIP1, ARMC9, FANCA, PHLDA1, RHBDF2, KCNMB2, JPH3, MCF2L2, CHST15, NR5A2, ENPP4, LIMD1, ADAT2, CD38, TMEM123, SETD1B, CTCF, EIF1, PLAC8,
MRPS25, RASSF2, CTRL, FOXO3, ABCG1, IL20RB, AHCY, KIF11, PAIP2B, POU2F1, FOSB, TSPYL2, ASPH, SLC6A19, TRNAU1AP, CD46, MME, ZDHHC24, SFN, SLC15A4, HPD, BLK, FOXN3, SLC39A3, GORASP2,
WDFY4, CBX5, P4HB, TIMD4, RUNDC1, ERCC1, PHLPP2, PDHX, GALNS, VASH2, TM6SF1, DNAJB12, EBAG9, SPATA2L, MYEOV, COXFA4, MXD3, PLAC9, COPZ1, ZNF337, TMT1A, MED4, PLEKHG1, PTPN3, IL17C,
TINAGL1, HERPUD1, ADA, USP20, YPEL5, BACH2, DERL3, PPP1R2, SDHAF1, LMNB1, RASSF5, STAT1, UBC, NOTCH3, DYNLRB1, TRANK1, SLC9A1, MUC5B, ITGB2, CCDC88C, CCRL2, LRRC8D, EPB41L1, TPP1, GTF2IRD1,
SERPINB1, SFRP5, FBXL14, HNRNPA0, TBC1D22A, SLAMF1, CLPTM1, TTC39C, CACNB3, PLCH2, TBC1D7, SLC25A23, S100Z, OR5B21, CYP17A1, MCOLN2, BTRC, USP33, CEP68, EIF4G2, DUS4L, PPP5C, VPS18, ARAP1, CAMK4,
IFNAR2, BUD13, SKAP1, LIPC, MAP3K8, ARC, CDC42SE2, UBE2J1, RNF216, OSR2, ZNF680, CKS2, FASN, ID3, FOXK2, APOL5, EDEM1, SOHLH2, CNN2, SGMS1, MTIF3, HTRA4, CNIH2, APC2, PIK3CD,
CDIPT, GCNT1, MAK, GPR84, TERT, FUCA1, USP5, DENND3, SPEN, BTF3L4, P2RX1, DNAJC6, BRAF, ABHD12B, FGD1, SHOX2, NDUFS2, DAP, STAC2, NAV3, SLU7, ZNF732, HPX, MYBL2, CDH11,
TK2, IRF8, TNK2, ADCK5, CSTB, PLCG2, PSEN2, EHBP1L1, ABLIM2, BRI3, TRIM8, HNRNPF, SOD2, FAM76A, TSHR, VAV2, TESK1, VPS72, CYS1, TFEB, MTF2, WDR74, SCAMP5, SYT11, KLHDC7B,
TMEM63A, HELQ, CPLX1, CYP2U1, SERINC4, KAZALD1, USP15, RGS20, DAPK3, PPP1R15B, DLL3, CD69, RASGRF1, CXCR4, EEIG1, LMBR1, CSGALNACT2, PIK3IP1, PICALM, SPINK4, ZEB1, NLRP4, ZBTB48, GRAP, TTC9,
WDR33, FCRL1, GATA4, HMOX1, PTHLH, FICD, ARHGDIA, WASF2, PSAP, CACNG1, RASGRP3, NOB1, RPUSD4, MAP4K3, MS4A1, DHRS12, POLR2H, PCBD2, KCNH8, GRID1, MIXL1, TFRC, B4GALNT4, TAF3, BICD1,
DOK3, GRHL3, NHERF1, CENPM, EME2, SNTA1, NFKBIE, NF1, FBXO48, SLC14A1, FBXW12, AP1M2, RNF144B, TRIM37, PLTP, ABHD15, SEC14L1, TCF3, RABEP2, RIMKLB, MMEL1, KBTBD8, ADCK2, E2F1, FCN1,
STK17B, NPTX2, IL22RA2, CELA1, ING5, INPP4A, NFATC4, SCAI, CLMN, AMN, LYL1, MOXD1, SLAMF6, KHK, SLC7A5, FA2H, PSMA6, LHX3, SIRT5, MAN2A2, PTPRCAP, INTS1, CCDC9, GBGT1, RERE,
LDLRAP1, CHD3, TMEM129, ZNF396, PGM2, DGCR6, ACYP2, PIGT, PLK3, WWC1, BRI3BP, CAPRIN2, MYL1, NCOA3, SPRY1, SRRD, IL4R, BIK, RIT1, GPX7, RAB40B, RASGEF1A, IFNAR1, TAPBPL, RPL26,
B4GALT5, PI16, TTPAL, PEX26, BAIAP2L1, PYGB, IRF2BP2, MAP3K2, PIK3CA, DUSP22, NCR2, BMP3, GRAMD1A, TSPAN1, PVALB, OR2L13, SPOCK1, SH3TC1, PNOC, SYCP3, MMP21, GRB7, KCNK1, RGS3, TP53INP1,
SCAMP2, CRTC1, TSNARE1, LITAF, SOCS3, ARK2C, NOTCH2, ALOX5, RCN2, POU2F2, PTPN2, MRPS27, TICAM1, HERPUD2, CREBBP, PMEPA1, IRX5, ELOVL5, ZNF217, SCARB1, CBS, FUZ, TRAF5, DCAF12, SERPINB9,
RSPH6A, PAEP, GNB5, SPPL2B, CAMP, ZNF763, RAC2, PTPRN2, PARP10, SLC7A6, ZNF799, PRKD2, GPRIN3, EEF2K, CLN8, TXNDC8, OPTC, LMO2, TULP2, BBC3, HAUS8, UBE2M, DMAP1, PHAX, NID1,
GLIS2, MIIP, RPL19, PRF1, TBC1D10C, GLS, DNMBP, YY1, SREBF2, TAF8, IL16, LIMK1, DR1, PARP1, TLCD1, SH2B3, STK40, KLF6, RCSD1, ACBD7, ISYNA1, UIMC1, CBR3, SNX27, KLF16,
REM2, TNFRSF17, KCNN4, RILP, REG3G, PLVAP, USP48, SH3GLB1, WEE1, CHPF, CDKN1A, ABHD4, PPM1F, TMEM95, MBD1, BST2, MBOAT1, MAP1LC3B2, BCR, ADNP, METRNL, SYNE2, IER2, DFFB, CXXC5,
SOBP, SNCAIP, HNRNPD, TSNAXIP1, TRIM48, SNAI3, ASIP, UCHL5, PAG1, AEBP1, SLC9D1, RABAC1, REM1, BEST4, NOM1, ZMYM4, THAP11, CDT1, ABCC2, CDKN2AIP, SERTAD3, RNASET2, PPARD, PICK1, NES,
DUX4, LBR, STIM2, HHAT, OAS2, PVRIG, MDM4, GPR35, ATP2A3, TBCC, ITGB1, TGFBR1, ZNF518A, LRRC27, CYC1, NAA15, CEND1, SLC1A2, BAZ1B, CBFA2T3, CMBL, OGG1, MSGN1, CD248, IRF2,
CPZ, AMPD3, SEMA4D, CNNM2, NFAM1, FAM78A, DEF8, POU2AF1, DNAH1, CR2, TRIM62, TTR, TBX15, ZNF367, CCR10, CCDC12, ZNF117, SLC20A1, SORL1, CRKL, ARHGDIB, SLC16A6, ARID1A, SERBP1, SEC61B,
SENP5, MRPL38, TNFSF8, TMEM183A, ADAM29, EML6, HMGB1, ID1, P2RX2, FBXO42, SESN1, MTUS2, GRAMD4, NENF, GSK3A, BCL2L1, HSF2BP, MAPK13, WARS2, ARHGAP18, LASP1, RER1, UNC93B1, SYK, SLC12A9,
YBX2, HCFC1R1, MCL1, RAP1A, RAI1, SEL1L3, CD4, CD3E, CD27, RPL29, RUVBL1, PITRM1, ZNF653, LFNG, TCF7, CELSR3, CNP, ATP6V0C, ESYT1, KLHL14, EGFLAM, ST3GAL2, NANP, NFX1, TMEM88,
NNAT, CCNL1, MAPKAPK2, RGS9, CYB5R3, POFUT4, PAFAH1B2, ASAH1, GPR68, IL21R, LIG1, IGLL1, GUCY2F, PPP1R13B, BCL2L11, TTC13, FOXD2, CCDC110, CBLC, RPS20, DENND5B, VDR, KDM4B, TUBA4A, DHRS7,
AAAS, ZNF341, PRDM10, PLRG1, CTU2, KREMEN2, ACTL6A, TCIRG1, TYROBP, MMP9, VGF, ACVR1C, NUTF2, TDRKH, MED13, JMJD4, BMP10, PTPRC, APOBEC3C, IRS1, BTN3A2, CD72, IDH3A, NKPD1, PRELP,
HSPB9, UFSP2, ACRBP, KPTN, PLXNB2, BICD2, TSPAN14, CUX1, KEAP1, BCOR, GALE, SERPINI1, ZNF136, PDIA6, MGAT5B, ARID3A, HNRNPH3, REL, GUCY2D, PMF1, PRKAR1A, CETP, BRMS1L, KLC1, ARFGEF2,
MED25, TLE6, GPR17, ALDH5A1, CAPRIN1, CX3CR1, XRCC3, CRYAA, TNNI1, ZNF592, RIMS3, SLC2A11, NOL9, HIP1, CCL1, SLC38A1, DEDD2, ARPP21, CD37, SCGB1C1, LILRB1, ANKRD28, VPREB1, DDB2, LRCH1,
ING3, LSP1, NPTX1, EHD3, RNF41, CCDC85B, PCYT2, FAM124A, IL17D, DGKD, SECTM1, MLNR, COTL1, ZNF595, EHBP1, OR2T1, AGRP, GNPTAB, YPEL1, E2F5, HRH1, KCNJ11, TBC1D10A, CDKN2C, ZNF385B,
LRRK1, ABCC5, TNFRSF10A, TRPM1, FADS1, MCCC1, SRD5A1, TMEM106C, VPS37B, OR2S2, ITPKB, CRELD2, SNRPA1, PARD6B, NXPH3, CRIPTO, ELF1, CA5A, DRC10, DNTT, NEK2, MAP6D1, LZTS1, NADK, PTPRE,
CD300LD, LRFN4, POFUT2, DCUN1D4, TRAF3IP2, COX4I1, SRC, ADAMTSL2, RAPGEF1, GDI2, CD9, CIZ1, YWHAG, CPNE2, RGS14, P4HA2, PRSS22, NEK6, FRG2, QRSL1, CCDC88B, MEF2B, DDIT4, NINJ1, FOS,
LDB3, ERN1, PTCH1, XPNPEP1, VPS37C, SETD6, PRDM11, BTG2, APOBEC2, TM2D3, OR2C1, SLC35D1, DTNBP1, GGTLC2, NECAB3, CD19, GADD45B, SSBP2, NUP93, ZFYVE26, TCTN1, CHRNA9, ABCD1, SUSD3, EHD1,
ADORA2A, RAD51, DLGAP4, RYR3, ENTPD4, DMXL1, STMN3, ZNF107, MYH11, ANKLE2, ODF1, UQCRC2, RAB11FIP1, GPR146, TNFRSF1A, MSMP, CMTM6, GDF15, GLCCI1, PISD, PDCD6, CHAD, TGOLN2, IL7R, MYSM1,
PPP1R16B, LAT2, USP30, CDHR2, TRAM2, SH2D3C, RACGAP1, CNR2, LCN15, PALB2, PAFAH2, PRSS2, QTGAL, DYRK3, CTCFL, TMEM130, VMAC, TUBB6, TKTL1, KCNA2, TBC1D2B, ZNF487, ARHGAP15, MAP2K3, SYNRG,
NSFL1C, AP4B1, TRAK1, MYEF2, NSD1, FOXRED2, SLC25A19, NPPB, ABCA1, ERGIC1, RBM39, FMO1, SAMHD1, SEMA7A, GRHPR, JARID2, MMS19, BEST3, CHST12, CSNK1E, CHADL, TYW3, YIPF2, XKR6, F11R,
ABI1, PPP2R5C, RFX1, ODC1, SHMT1, GJD4, TUBB2A, FCHSD2, SCNN1D, AP1S1, RASGRP1, SRCIN1, ARRDC2, RUFY1, LPCAT1, TIMP4, NEIL2, PLXND1, PPP1R12C, TXNRD2, KCNN3, SNN, HDDC3, GNAZ, RAB18,
RNF43, RHOF, AKAP8, DTX1, RFTN1, CBLB, ZNF213, PPM1A, NLRC3, RGS16, QPCT, KLHL24, PKD1, RPLP0, TMEM219, CHD4, RECQL5, KIAA0040, MAML3, MYO1C, CSDC2, ABCB9, ANKRD23, PLCL2, GABARAPL1,
TCF23, ELL3, GNG7, ITPR3, PITX1, CRYBB1, KCNC4, HHEX, GNA12, CCM2, INO80C, THRAP3, SH3BGRL3, RPS19BP1, SLC27A3, MBTPS1, SH3BP2, ZNF488, SFT2D1, RCOR1, SOS1, FEM1B, DCLRE1C, CYTH1, ERP29,
RNF122, EIF4A2, RELB, PRSS1, TNNI2, SNAI2, ADAMTSL4, PBXIP1, PPP2R5A, KLHL21, ZC3H7B, SRP14, TMBIM1, OSGEPL1, RNF8, GUK1, SLCO2B1, CAGE1, UTP3, EEPD1, BTBD9, ZNF878, CYTH4, HEXIM1, LPIN1,
SLITRK5, EEF1G, TALDO1, ARL4A, RNF44, FAM117A, PPP1R15A, IAH1, HOMER1, ISG20, CEP250, ELN, ACSF3, CD81, RILPL2, PIK3AP1, SLC2A5, SHOC2, APOBEC3B, PSMD11, PVR, ZC3H18, SECISBP2L, FYTTD1, CALML6,
RNH1, EFCAB7, MTG1, SFTPA1, TMEM87B, FBRSL1, ALDH3B1, E2F2, SLC17A7, PPM1K, ACOT1, KLK1, PSMC3IP, VDAC2, AKAP10, ACTR3, MYL5, DAD1, CALM1, OSBPL7, BCL7A, FCHO1, IQSEC3, HINFP, FYCO1,
ID4, GTF2I, UBE2D4, KLHDC4, GFOD1, LIME1, PLXNA4, CYP27A1, CCR6, ACBD4, HPCAL1, MFNG, TRIM44, PDXK, PDE9A, MRPS18A, MMP23B, RAB8A, GALNT6, LRRC25, RAB4B, CDCA7L, USE1, FGD4, CCDC88A,
GPCPD1, CEP135, TUBB3, MTMR1, SLC35C1, TBCD, BBS10, SETX, CNTNAP4, TSSC4, UCP2, MYL12B, MAG, PRPF18, PPCDC, PCDHGC5, ENTPD6, NTM, IFIT3, TRIB2, NFATC1, FBXO21, TPST2, ST14, UPF3A,
GEMIN7, EPN2, DAG1, NUP160, CSF2RB, MGAT5, PKD1L1, GRIK3, SLC43A1, KLRD1, SH2B2, RPS6KC1, PCBP1, GCLM, ACOXL, U2AF1, CDK17, BMP7, PRKAB1, MYOM1, RPS6KA1, CDK6, VPS54, RNF186, MBP,
EPC1, CD28, NEIL1, VKORC1, PCYOX1L, SIRAL1, POR, ICAM2, SELPLG, MCAM, PSMD14, MUC20, RHOBTB2, SARDH, GNB1L, RNASEH2B, ZC3H3, SERINC2, CNNM4, TRAF1, MUC4, SAV1, SEPHS2, CD47, GPATCH4,
NOX3, NPC1, GRIP1

Set: E2A 27217539 Chip-Seq RAMOS-Cell Line Human
Study: PMID:27217539
